caudal vertebral transformation
Mus musculus, Mouse Genome Informatics, Mammalian Phenotype annotations of single-gene genotypes

homeotic transformation of any caudal vertebrae to adopt the fate of another vertebrae

Identifier: MP:0004614
Synonyms: caudal transitional vertebrae
Parent terms: is a abnormal caudal vertebrae morphology; is a vertebral transformation

Genes whose perturbation gives this phenotype (9):
- Hotair (HOX transcript antisense RNA (non-protein coding)): Hotair<tm1.1Hyc>/Hotair<tm1.1Hyc> PMID:24075995; Hotair<tm1Vlcg>/Hotair<tm1Vlcg> PMID:25909911; Hotair<tm2Vlcg>/Hotair<tm2Vlcg> PMID:25909911
- Hoxd9 (homeobox D9): Hoxd9<tm1Ipc>/Hoxd9<tm1Ipc> PMID:8625797
- Sytl1 (synaptotagmin-like 1): Sytl1<tm1a(KOMP)Wtsi>/Sytl1<tm1a(KOMP)Wtsi> PMID:24652767
- Gt(ROSA)26Sor (gene trap ROSA 26, Philippe Soriano): Gt(ROSA)26Sor<tm3(tetO-EGFP,-RNAi:T)Bgh>/Gt(ROSA)26Sor PMID:22995555
- Hoxc13 (homeobox C13): Hoxc13<tm1Mrc>/Hoxc13<tm1Mrc> PMID:9420327; Hoxc13<tm2Mrc>/Hoxc13<tm2Mrc> PMID:9420327; Hoxc13<tm1Mrc>/Hoxc13<+> PMID:9420327; 1 more
- Rpl38 (ribosomal protein L38): Rpl38<Rbt>/Rpl38<+> PMID:8995757
- Hoxc (homeobox C cluster): Hoxc<tm1Nogu>/Hoxc<tm1Nogu> PMID:10753520
- Ppp5c (protein phosphatase 5, catalytic subunit): Ppp5c<tm1a(EUCOMM)Wtsi>/Ppp5c<tm1a(EUCOMM)Wtsi> PMID:24652767
- Hoxc10 (homeobox C10): Hoxc10<tm1Emca>/Hoxc10<tm1Emca> PMID:19623272
